pentameric IgM immunoglobulin complex
Mus musculus, Gene Ontology annotations

A circulating form of IgM consisting of a pentamer of IgM core units with a single J chain polypeptide.

Identifier: GO:0071756
Synonyms: pentameric IgM antibody
Parent terms: is a IgM immunoglobulin complex, circulating
Aspect: cellular component
Evidence codes: IBA biological aspect of ancestor; IEA electronic annotation; ISO sequence orthology; ISS sequence or structural similarity

Genes annotated directly (2):
- Jchain (immunoglobulin joining chain): part of, ISS; IBA; IEA; ISO
- Ighm (immunoglobulin heavy constant mu): part of, ISO; ISS

Genes annotated directly: part of, ISO (10):
Igkv18-36, Igkv3-1, Igkv3-10, Igkv3-12, Igkv3-2, Igkv3-3, Igkv3-4, Igkv3-5, Igkv3-7, Igkv3-9
